Organism: Caenorhabditis elegans
Source: WormBase phenotype annotations

Genes whose perturbation gives this phenotype (15):
- crt-1 (Calreticulin): (RNAi) WBPaper00035946
- eel-1 (HECT-type E3 ubiquitin transferase): (RNAi) WBPaper00035946
- egl-27 (Egg-laying defective protein 27;GATA-type domain-containing protein): (RNAi) WBPaper00035946
- ifa-3 (Intermediate filament protein ifa-3): (RNAi) WBPaper00006428
- ifb-1 (Intermediate filament protein ifb-1): (RNAi) WBPaper00006428
- imp-2 (Intramembrane protease 2): (RNAi) WBPaper00024460
- let-805 (Fibronectin type-III domain-containing protein;SHOCT domain-containing protein): (RNAi) WBPaper00003643
- math-33 (Ubiquitin carboxyl-terminal hydrolase 7): (RNAi) WBPaper00035946
- pak-1 (Serine/threonine-protein kinase pak-1): (RNAi) WBPaper00035946
- pax-3 (Paired box protein 3 homolog): (RNAi) WBPaper00035946
- pig-1 (Maternal embryonic leucine zipper kinase): (RNAi) WBPaper00035946
- pxn-2 (Peroxidasin homolog pxn-2): (allele) WBPaper00037647
- sma-1 (Spectrin beta chain): (RNAi) WBPaper00035946
- spon-1 (Spondin-1): (allele) WBPaper00032007
- unc-52 (Basement membrane proteoglycan;Basement membrane-specific heparan sulfate proteoglycan core protein;Ig-like domain-containing protein): (RNAi) WBPaper00035946

Further genes annotated to more specific terms (10):
vab-10, vab-19, mua-3, mua-2, klf-3, unc-23, mua-4, F54H5.3, F54H5.14, mua-5

Phenotype: muscle detached
Animals fail to establish or maintain the connection between cell(s) whose principal function is to provide contractile forces and its neighboring cells or tissues.
Identifier: WBPhenotype:0000475
Parent terms: is a muscle attachment variant
Child terms with annotated genes: epidermis muscle detached (2); progressive muscle detachment (8)
